Gene set: endocannabinoid signaling pathway
Species: Homo sapiens
Database: Harmonizome dataset GO Biological Process Annotations 2023
Description: The series of molecular signals generated as a consequence of an endocannabinoid binding to a cell surface receptor. The pathway proceeds with the receptor transmitting the signal to a heterotrimeric G-protein complex and ends with regulation of a downstream cellular process, e.g. transcription. Endocannabinoids are small molecules derived from arachidonic acid, anandamide (arachidonoylethanolamide) and 2-arachidonoylglycerol. (Gene Ontology, GO_0071926)
Link: http://amigo.geneontology.org/amigo/term/GO_0071926
Set type: biological process
Association: gene-biological process associations from curated gene annotations
Measurement: association by literature curation

Genes (1):
ALOX15B
